Organism: Mus musculus
Source: miEAA, GO Annotations indirect mature

microRNAs (7):
mmu-miR-105, mmu-miR-291b-3p, mmu-miR-342-3p, mmu-miR-377-3p, mmu-miR-3971, mmu-miR-703, mmu-miR-764-5p

microRNA set: corrinoid adenosyltransferase activity (GO:0008817)
